# maturation of SSU-rRNA from tricistronic rRNA transcript (SSU-rRNA, 5.8S rRNA, LSU-rRNA)

Organism: Bos taurus
Source: Gene Ontology annotations
Aspect: biological process
Evidence codes: IBA biological aspect of ancestor; IEA electronic annotation

Any process involved in the maturation of a precursor Small SubUnit (SSU) ribosomal RNA (rRNA) molecule into a mature SSU-rRNA molecule from the pre-rRNA molecule originally produced as a tricistronic rRNA transcript that contains the Small Subunit (SSU) rRNA, 5.8S rRNA, and the Large Subunit (LSU) in that order from 5' to 3' along the primary transcript.

Genes annotated directly (3):
- SLX9 (SLX9 ribosome biogenesis factor): involved in, IEA
- UTP6 (UTP6 small subunit processome component): involved in, IEA
- UTP4 (UTP4 small subunit processome component): involved in, IEA

Genes annotated directly: involved in, IBA (19):
FCF1, E1BAT6, UTP3, NGDN, NOL10, PWP2, HEATR1, UTP23, DCAF13, E1BGR6, WDR43, RPS16, TSR1, DHX37, BMS1, TSR2, RPS13, RRP36, A0A3Q1MB96

Further genes annotated to more specific terms (13):
NOC4L, RRS1, TBL3, F1MUM6, ABT1, RPP40, PDCD11, UTP20, POP1, KRI1, RCL1, RPS21, A0A3Q1LZ14

Identifier: GO:0000462
Parent terms: is a maturation of SSU-rRNA
Child terms with annotated genes: endonucleolytic cleavage in ITS1 to separate SSU-rRNA from 5.8S rRNA and LSU-rRNA from tricistronic rRNA transcript (SSU-rRNA, 5.8S rRNA, LSU-rRNA) (10); endonucleolytic cleavage to generate mature 3'-end of SSU-rRNA from (SSU-rRNA, 5.8S rRNA, LSU-rRNA) (3); endonucleolytic cleavage to generate mature 5'-end of SSU-rRNA from (SSU-rRNA, 5.8S rRNA, LSU-rRNA) (4); endonucleolytic cleavage in 5'-ETS of tricistronic rRNA transcript (SSU-rRNA, 5.8S rRNA, LSU-rRNA) (6)
